microRNA set: convergent extension involved in gastrulation (GO:0060027)
Species: Mus musculus
Database: miEAA, GO Annotations indirect mature

microRNAs (2):
mmu-miR-125b-2-3p mmu-miR-224-5p
